# presynaptic membrane assembly

Organism: Danio rerio
Source: Gene Ontology annotations
Aspect: biological process
Evidence codes: IBA biological aspect of ancestor

The aggregation, arrangement and bonding together of a set of components to form a presynaptic membrane, including any proteins associated with the membrane, but excluding other cellular components. A presynaptic membrane is a specialized area of membrane of the axon terminal that faces the plasma membrane of the neuron or muscle fiber with which the axon terminal establishes a synaptic junction.

Genes annotated directly (2):
- nlgn3a (neuroligin 3a): involved in, IBA
- nlgn3b (neuroligin 3b): involved in, IBA

Identifier: GO:0097105
Synonyms: pre-synaptic membrane assembly
Parent terms: is a membrane assembly; is a presynaptic membrane organization; part of presynapse assembly
